SOHLH1 human tf ARCHS4 coexpression
Homo sapiens, Enrichr library ARCHS4 TFs Coexp

Set type: genes whose expression correlates most with the named gene across public RNA-seq samples
Resource: http://amp.pharm.mssm.edu/archs4

Genes (299):
AC255361.1, CERS1, FAM163B, CRTC1, RAB11FIP4, CNTNAP1, TOLLIP, ASPNAT, IQSEC2, PLEKHM2, SNAP25, THRA, GABRA5, SFXN5, NDRG2, AK5, SNPH, SCN4B, PIP5K1C, RAB3A, KCNA2, ANKRD24, UNC13A, SHC3, SYCP1,
PACSIN1, KIAA0513, CTXN1, EXTL1, SNAP91, GPR162, CLSTN1, TTBK1, NGB, CAMK2B, TMEM179, TOM1L2, GABBR1, SEPTIN8, KCNS1, PRRT2, GNAO1, CPLX2, CALY, PSD, RAPGEF4, CAMKK2, LCNL1, PALM, HPCA,
ABR, B4GAT1, SYN1, TMEM59L, STX1A, BRSK1, SRCIN1, SLC25A18, CHD5, CALM3, AIFM3, ASPHD1, EPB41L1, BCL2L2, KIF3C, SV2A, RTN3, ITPK1, CAMTA2, PCDHGC5, B3GAT1, CLIP3, DNAJB2, PNMA6A, LYNX1,
BSN, PRKCZ, BRSK2, GIT1, INCA1, KCNT1, SMIM10L2B, DLGAP1, KIF1A, JPH4, FAIM2, ADAM11, CEND1, ADCY1, RAB6B, NPTXR, STMN3, SLC22A17, GOLGA7B, NRXN2, AGAP3, WBP2, RAP1GAP, SOWAHA, LMTK3,
ATP2B3, PNMA3, DIRAS1, SLC8A2, STX1B, ATP6V0E2, PTGDS, CA11, CAMKK1, LGI3, PHYHIP, SHANK1, PPP2R2C, SYNGR3, TMEM151B, KCNC2, VAMP2, AGAP2, NDRG4, ABCA2, NYAP1, DLGAP3, APLP1, PRRT1, SERPINI1,
MAPRE3, MAG, EPHB6, SEPTIN5, FBXO41, SH3GL2, CDH22, SCN1B, MPPED1, TEF, SLC25A23, CPNE6, SNCB, PCSK1N, ARHGDIG, PHF24, CHRM1, CDK5R2, KCNJ9, SYP, C18orf63, FBXO2, MAPK11, CCDC73, CTXN3,
DOCK3, STXBP1, ARHGEF25, CLEC2L, MAP1A, NGEF, ZNF365, PNCK, SCN2B, SYN2, SCAMP5, PDE2A, FBXO44, KCNIP3, MTURN, PI4KA, RASGRF1, RAD51AP2, RP5-1187M17.10, ADORA1, PRKCG, TMEM151A, ITPKA, SLC6A17, ENHO,
KLC2, JPH3, HPCAL4, HABP4, IDS, GPRC5B, HAPLN4, CADM3, RUNDC3A, SULT4A1, MT3, DNAJC6, CABP1, LMTK1, SPATA22, SPO11, ATP1A3, DGKZ, DUSP8, PPFIA3, CASKIN1, GALNT17, SPARCL1, HRH3, ARHGEF4,
DRP2, VWA5B2, KCNH3, CPLX1, SLC25A31, ZNF541, CLSTN3, UNC5A, ABHD8, CAMK2N1, VSNL1, MTSS2, GABRD, SYT7, PLEKHB1, STK31, RIMS4, YWHAG, OLFM1, RPH3A, HSPA12A, LGI4, ADGRB1, VXN, KIF5A,
TUBB4A, SLC6A7, ARNT2, CACNG3, TPPP, SPTBN4, DIRAS2, MAPK8IP2, CHN1, ADGRB2, HCN2, IQSEC3, DMTN, SPRYD3, SLC17A7, SYT1, NEURL1, FAM131B, RNF208, APBB1, PPP3R1, MAP3K10, RBFOX1, SMIM10L2A, PPFIA4,
PDXP, NAPB, LRTM2, DLG4, GRIN1, MAPK8IP1, SV2B, RIMS3, GAS7, DNM1, GABRA1, TMEM130, CAMK2A, MAPK8IP3, PIANP, PRKAR1B, NRGN, ENTREP2, NCDN, CALM1, PNMA8B, SLC25A22, YWHAH, SYNGR1, NSMF,
TSPAN7, LY6H, SYCE1, SMIM43, FBXL16, TEX12, CCK, ADGRL1, PAQR6, KIFC2, ATP2B2, PDZD4, IGSF8, NCS1, KCNQ2, TCEAL6, SLC12A5, PITPNM3, SEPTIN4, GDI1, DDN, CHST1, MGAT5B, KNDC1
